Pathway: Hyperphenylalaninemia Due to 6-Pyruvoyltetrahydropterin Synthase Deficiency (ptps)
Species: Homo sapiens
Database: SMPDB, Enrichment Map gene sets
Identifier: SMP0000488

Genes (8):
AKR1B1 CBR1 DHFR GCH1 GCHFR PTS QDPR SPR
